lumbar intervertebral disc
Mus musculus, Alliance of Genome Resources curated wild-type expression

Identifier: EMAPA:19468
Parent terms: is a intervertebral disc; part of axial skeleton lumbar region
Child terms with annotated genes: L1 intervertebral disc (1)
Aspect: anatomical structure

Genes expressed here (27):
- Dpt (dermatopontin): (TS23, RNA in situ) PMID:21267068
- Plod1 (procollagen-lysine, 2-oxoglutarate 5-dioxygenase 1): (TS23, RNA in situ) PMID:21267068
- Ndnf (neuron-derived neurotrophic factor): (TS23, RNA in situ) PMID:21267068
- Ogn (osteoglycin): (TS23, RNA in situ) PMID:21267068
- Iqgap2 (IQ motif containing GTPase activating protein 2): (TS23, RNA in situ) PMID:21267068
- Matn3 (matrilin 3): (TS23, RNA in situ) PMID:21267068
- Parp8 (poly (ADP-ribose) polymerase family, member 8): (TS23, RNA in situ) PMID:21267068
- Sdc4 (syndecan 4): (TS23, RNA in situ) PMID:21267068
- Ribc2 (RIB43A domain with coiled-coils 2): (TS23, RNA in situ) PMID:21267068
- Trpv4 (transient receptor potential cation channel, subfamily V, member 4): (TS25, knock-in reporter) PMID:33620083; (TS23, RNA in situ) PMID:21267068
- Eva1b (eva-1 homolog B): (TS23, RNA in situ) PMID:21267068
- Chad (chondroadherin): (TS23, RNA in situ) PMID:21267068
- Apod (apolipoprotein D): (TS23, RNA in situ) PMID:21267068
- H2-T10 (histocompatibility 2, T region locus 10): (TS23, RNA in situ) PMID:21267068
- Mtss2 (MTSS I-BAR domain containing 2): (TS23, RNA in situ) PMID:21267068
- Arf4 (ARF GTPase 4): (TS23, RNA in situ) PMID:21267068
- Thbd (thrombomodulin): (TS23, RNA in situ) PMID:21267068
- Slc35e3 (solute carrier family 35, member E3): (TS23, RNA in situ) PMID:21267068
- Gask1b (golgi associated kinase 1B): (TS23, RNA in situ) PMID:21267068
- Gpx7 (glutathione peroxidase 7): (TS23, RNA in situ) PMID:21267068
- Fosl2 (fos-like antigen 2): (TS23, RNA in situ) PMID:21267068
- Dpp6 (dipeptidylpeptidase 6): (TS23, RNA in situ) PMID:21267068
- H2-T22 (histocompatibility 2, T region locus 22): (TS23, RNA in situ) PMID:21267068
- Klk10 (kallikrein related-peptidase 10): (TS23, RNA in situ) PMID:21267068
- Srpx (sushi-repeat-containing protein): (TS23, RNA in situ) PMID:21267068
- Pamr1 (peptidase domain containing associated with muscle regeneration 1): (TS23, RNA in situ) PMID:21267068
- Clec3a (C-type lectin domain family 3, member a): (TS23, RNA in situ) PMID:21267068

Further genes annotated to more specific terms (1):
- Eif2b1 (eukaryotic translation initiation factor 2B, subunit alpha)
